CSN1S1 (Homo sapiens): relations recorded in curated interaction databases

CSN1S1 interacts with B4GALNT4 (IntAct/BioGRID) [PMID 28514442]; BCOR (IntAct/BioGRID) [PMID 28514442, 33961781]; CDKN2AIP (IntAct/BioGRID) [PMID 28514442]; COPS5 (BioGRID) [PMID 18850735]; COPS7A (BioGRID) [PMID 17403899]; CSNK2A1 (BioGRID) [PMID 7790358, 11827172]; CSNK2B (BioGRID) [PMID 11827172]; CUL1 (BioGRID) [PMID 22474075]; CUL4A (BioGRID) [PMID 22474075, 30945288]; CYLD (BioGRID) [PMID 31067453]; DCAF8 (BioGRID) [PMID 33961781]; EMILIN3 (IntAct/BioGRID) [PMID 28514442, 33961781]; ERF (IntAct/BioGRID) [PMID 28514442, 33961781]; ETV3 (IntAct/BioGRID) [PMID 28514442, 33961781]; FAM120A (IntAct/BioGRID) [PMID 28514442, 33961781]; HSPA5 (IntAct/BioGRID) [PMID 28514442]; HTRA2 (HPRD) [PMID 10971580]; KIF1C (IntAct) [PMID 36931259]; KLHL15 (IntAct/BioGRID) [PMID 28514442, 33961781]; KLK6 (IntAct) [PMID 12878203]; LMF1 (BioGRID) [PMID 33961781]; LTBP1 (IntAct/BioGRID) [PMID 28514442, 33961781]; MAN2B2 (BioGRID) [PMID 33961781]; NHLRC2 (BioGRID) [PMID 31594818]; NXT2 (BioGRID) [PMID 33961781].
CSN1S1 interacts with PARK7 (BioGRID) [PMID 20304780]; PDE10A (IntAct/BioGRID) [PMID 28514442, 33961781]; PLK1 (BioGRID) [PMID 7790358, 20530684]; PPM1J (HPRD) [PMID 12633878]; PRSS2 (BioGRID) [PMID 20304780]; STK4 (HPRD) [PMID 7665586]; TAF15 (BioGRID) [PMID 29884807]; TIMP3 (IntAct/BioGRID) [PMID 28514442, 33961781]; TOLLIP (IntAct/BioGRID) [PMID 20936779]; TTBK1 (HPRD) [PMID 7556643]; UBQLN2 (IntAct/BioGRID) [PMID 32296183]; ZFP36L1 (IntAct) [PMID 36931259].